# Sveinsson chorioretinal atrophy

Organism: Saccharomyces cerevisiae S288C
Source: Alliance of Genome Resources disease annotations
Evidence codes: IEA electronic annotation

An eye disease characterized by presence in the fundus of progressive bilateral retinal and choroidal atrophy leading to central vision loss that has material basis in heterozygous mutation in TEAD1 on 11p15.3.

Associated genes (1):
- TEC1 (Tec1p): implicated via orthology, IEA based on TEAD1 (Hsa)

Identifier: DOID:0111228
Synonyms: AA; atrophia areata; helicoidal peripapillary chorioretinal degeneration; helicoid peripapillary chorioretinal degeneration; HPCD; peripapillary chorioretinal degeneration, Icelandic type
Parent terms: is a corneal dystrophy; is a retinal degeneration
